Organism: Homo sapiens
Source: GenCC gene-disease validity submissions

Genes (5):
- ALG14 (ALG14 UDP-N-acetylglucosaminyltransferase subunit): supportive (autosomal recessive, Orphanet) PMID:23404334
- ALG2 (ALG2 alpha-1,3/1,6-mannosyltransferase): supportive (autosomal recessive, Orphanet) PMID:23404334
- DPAGT1 (dolichyl-phosphate N-acetylglucosaminephosphotransferase 1): supportive (autosomal recessive, Orphanet) PMID:22742743 PMID:23404334
- GFPT1 (glutamine--fructose-6-phosphate transaminase 1): supportive (autosomal recessive, Orphanet) PMID:21310273 PMID:23404334
- GMPPB (GDP-mannose pyrophosphorylase B): supportive (autosomal recessive, Orphanet) PMID:26133662

Disease: congenital myasthenic syndromes with glycosylation defect
Identifier: MONDO:0018144
